GO term: chondrocyte differentiation
Species: Rattus norvegicus
Database: Gene Ontology annotations
Description: The process in which a chondroblast acquires specialized structural and/or functional features of a chondrocyte. A chondrocyte is a polymorphic cell that forms cartilage.
Identifier: GO:0002062
Parent terms: is a cell differentiation; part of cartilage development
Child terms with annotated genes: chondrocyte development (32); chondrocyte differentiation involved in endochondral bone morphogenesis (18)
Aspect: biological process
Evidence codes: IBA biological aspect of ancestor; IEA electronic annotation; IEP expression pattern; IMP mutant phenotype; ISO sequence orthology; ISS sequence or structural similarity

Genes annotated directly (17):
- Adamts17 (ADAM metallopeptidase with thrombospondin type 1 motif, 17): involved in, IEA
- Runx3 (RUNX family transcription factor 3): acts upstream of or within, ISO | involved in, IBA
- Tgfb1 (transforming growth factor, beta 1): involved in, ISS; IEA; ISO
- Bmpr1b (bone morphogenetic protein receptor type 1B): acts upstream of or within, ISO | involved in, ISO
- Sox9 (SRY-box transcription factor 9): involved in, ISS; IBA; IEA; ISO
- Ccn3 (cellular communication network factor 3): involved in, IMP PMID:21871891; ISS; IBA; ISO
- Slc26a2 (solute carrier family 26 member 2): involved in, ISS; IEA; ISO
- Mapk14 (mitogen activated protein kinase 14): acts upstream of or within, ISO | involved in, ISO
- Col2a1 (collagen type II alpha 1 chain): acts upstream of or within, ISO | involved in, IEP PMID:21627568; ISO
- Dll4 (delta like canonical Notch ligand 4): involved in, IEP PMID:26872979
- Snx19 (sorting nexin 19): acts upstream of or within, ISO | involved in, IEA; ISO
- Mustn1 (musculoskeletal, embryonic nuclear protein 1): involved in, IEA
- Tgfbi (transforming growth factor, beta induced): involved in, IEP PMID:16546826
- Col9a1 (collagen type IX alpha 1 chain): involved in, IEP PMID:8992886
- Runx1 (RUNX family transcription factor 1): involved in, IBA
- Slc39a14 (solute carrier family 39 member 14): acts upstream of, ISO
- Hmga2 (high mobility group AT-hook 2): involved in, ISS; IEA; ISO

Genes annotated directly: involved in, IEA; ISO (7):
- Wnt2b (Wnt family member 2B)
- Wnt10b (Wnt family member 10B)
- Adamts7 (ADAM metallopeptidase with thrombospondin type 1 motif, 7)
- Rb1 (RB transcriptional corepressor 1)
- Adamts12 (ADAM metallopeptidase with thrombospondin type 1 motif, 12)
- Wnt7a (Wnt family member 7A)
- Bmpr1a (bone morphogenetic protein receptor type 1A)

Genes annotated directly: involved in, ISO (9):
- Npr2 (natriuretic peptide receptor 2)
- Nfib (nuclear factor I/B)
- Col3a1 (collagen type III alpha 1 chain)
- Scx (scleraxis bHLH transcription factor)
- Bmp2 (bone morphogenetic protein 2)
- Osr1 (odd-skipped related transcription factor 1)
- Wnt5b (Wnt family member 5B)
- Osr2 (odd-skipped related transcription factor 2)
- Agrn (agrin)

Genes annotated directly: involved in, ISS; ISO (5):
- Bmp4 (bone morphogenetic protein 4)
- Creb3l2 (cAMP responsive element binding protein 3-like 2)
- Gpld1 (glycosylphosphatidylinositol specific phospholipase D1)
- Sox5 (SRY-box transcription factor 5)
- Sox6 (SRY-box transcription factor 6)

Genes annotated directly: acts upstream of or within, ISO (19):
- Six2 (SIX homeobox 2)
- Mef2c (myocyte enhancer factor 2C)
- Col11a2 (collagen type XI alpha 2 chain)
- Hspg2 (heparan sulfate proteoglycan 2)
- Gli2 (GLI family zinc finger 2)
- Matn1 (matrilin 1)
- Fgf9 (fibroblast growth factor 9)
- Arid5a (AT-rich interaction domain 5A)
- Prkca (protein kinase C, alpha)
- Pth1r (parathyroid hormone 1 receptor)
- Shox2 (SHOX homeobox 2)
- Ift80 (intraflagellar transport 80)
- Fgfr1 (Fibroblast growth factor receptor 1)
- Ext1 (exostosin glycosyltransferase 1)
- Trps1 (transcriptional repressor GATA binding 1)
- Fosl2 (FOS like 2, AP-1 transcription factor subunit)
- Mef2d (myocyte enhancer factor 2D)
- Runx2 (RUNX family transcription factor 2)
- Cst5 (cystatin D)

Shown not to apply (1):
- Hes5 (hes family bHLH transcription factor 5): involved in, ISS; ISO

Further genes annotated to more specific terms (32):
- Acan (aggrecan)
- Atf2 (activating transcription factor 2)
- Axin2 (axin 2)
- Bmpr2 (bone morphogenetic protein receptor type 2)
- Bpnt2 (3'(2'), 5'-bisphosphate nucleotidase 2)
- Chst11 (carbohydrate sulfotransferase 11)
- Chsy1 (chondroitin sulfate synthase 1)
- Col11a1 (collagen type XI alpha 1 chain)
- Col27a1 (collagen type XXVII alpha 1 chain)
- Comp (cartilage oligomeric matrix protein)
- Ctdspl2 (CTD small phosphatase like 2)
- Ecm1 (extracellular matrix protein 1)
- Eif2ak3 (eukaryotic translation initiation factor 2 alpha kinase 3)
- Fgf18 (fibroblast growth factor 18)
- Galnt3 (polypeptide N-acetylgalactosaminyltransferase 3)
- Gusb (glucuronidase, beta)
- Ihh (Indian hedgehog signaling molecule)
- Mex3c (mex-3 RNA binding family member C)
- Mia3 (MIA SH3 domain ER export factor 3)
- Msx2 (msh homeobox 2)
- Nppc (natriuretic peptide C)
- Poc1a (POC1 centriolar protein A)
- Rarg (retinoic acid receptor, gamma)
- Scube2 (signal peptide, CUB domain and EGF like domain containing 2)
- Serpinh1 (serpin family H member 1)
- Sfrp2 (secreted frizzled-related protein 2)
- Smpd3 (sphingomyelin phosphodiesterase 3)
- Sulf1 (sulfatase 1)
- Sulf2 (sulfatase 2)
- Tgfbr2 (transforming growth factor, beta receptor 2)
- Trip11 (thyroid hormone receptor interactor 11)
- Tsku (tsukushi, small leucine rich proteoglycan)
